Set: catsper complex
Species: Homo sapiens
Database: Harmonizome dataset COMPARTMENTS Text-mining Protein Localization Evidence Scores
Description: A sperm-specific voltage-gated calcium channel that controls the intracellular calcium ion concentration and, thereby, the swimming behavior of sperm. Consists of a heteromeric tetramer surrounding a calcium ion- selective pore. May also contain additional auxiliary subunits. (Gene Ontology, GO_0036128)
Set type: cellular component
Association: protein-cellular component associations from automated text-mining of biomedical literature
Measurement: association by text-mining

Genes (24):
- CATSPER1 (cation channel sperm associated 1)
- CATSPER2 (cation channel sperm associated 2)
- CATSPER4 (cation channel sperm associated 4)
- CATSPER3 (cation channel sperm associated 3)
- KCNU1 (potassium calcium-activated channel subfamily U member 1)
- SLC9C1 (solute carrier family 9 member C1)
- CATSPERB (catsper channel auxiliary subunit beta)
- CATSPERG (catsper channel auxiliary subunit gamma)
- TRPM5 (transient receptor potential cation channel subfamily M member 5)
- TRPM6 (transient receptor potential cation channel subfamily M member 6)
- TRPM3 (transient receptor potential cation channel subfamily M member 3)
- SOX5 (SRY-box transcription factor 5)
- TRPM4 (transient receptor potential cation channel subfamily M member 4)
- TRPV6 (transient receptor potential cation channel subfamily V member 6)
- TRPV5 (transient receptor potential cation channel subfamily V member 5)
- CLCA4 (chloride channel accessory 4)
- CLCA2 (chloride channel accessory 2)
- TRPM7 (transient receptor potential cation channel subfamily M member 7)
- CLCA1 (chloride channel accessory 1)
- SOX9 (SRY-box transcription factor 9)
- HVCN1 (hydrogen voltage gated channel 1)
- KCNMA1 (potassium calcium-activated channel subfamily M alpha 1)
- SRY (sex determining region Y)
- CSN1S1 (casein alpha s1)
